# NONHSAG008148

Organism: Homo sapiens
Source: miEAA, NPInter mature

microRNAs (3):
hsa-miR-377-3p hsa-miR-670-5p hsa-miR-877-3p
